Disease: Overriding toe
Species: Homo sapiens
Database: DisGeNET, all sources
UMLS: C0920299
Class: Anatomical Abnormality

Score 0.1 to 0.3 (45):
CDC42, DHCR7, ATN1, ELANE, EXT2, EZH2, BPTF, GLI3, GRIN2B, HNRNPK, KIF2A, SMAD4, NOTCH2, SLC6A9, TPM2, UBE2A, PCGF2, USP7, USP9X, RAB11B, TMEM94, HUWE1, SF3B4, DEAF1, EBP,
CPLX1, MORC2, ZNF292, RAB3GAP2, SETBP1, WIPI2, DIMT1, CCDC22, OTUD6B, MAGEL2, CCDC47, PIEZO2, ALG8, BLTP1, RSPRY1, NEK9, TBCK, ARX, ASXL1, GDF6

Score below 0.1, mostly text-mined (2):
- EXT1 (exostosin glycosyltransferase 1)
- CDAN1 (codanin 1)
